433 min post first-cleavage Ce
Caenorhabditis elegans, WormBase development annotations

The time period encompassing the 433rd minute post first cleavage at 20 Centigrade with respect to Sulston's lineage tree.

Identifier: WBls:0000544
Parent terms: is a occurrent; is a C. elegans life stage occurring during 1.5-fold embryo; part of 1.5-fold embryo Ce

Genes expressed at this stage: WBPaper00040986 (56):
- alr-1 (Homeobox ARX homolog alr-1)
- ama-1 (DNA-directed RNA polymerase II subunit RPB1)
- attf-4 (AT hook-containing protein attf-4)
- C25D7.10 (TPT domain-containing protein)
- C50F7.5 (Basic proline-rich protein)
- cdc-5L (Cell division cycle 5-like protein)
- ceh-16 (Homeobox protein engrailed-like ceh-16)
- ceh-21 (Homeobox protein ceh-21)
- ceh-41 (Homeobox domain-containing protein)
- ceh-43 (Homeobox domain-containing protein;Homeobox protein ceh-43)
- ceh-6 (Homeobox protein ceh-6)
- cep-1 (Transcription factor cep-1)
- cnd-1 (Neurogenic differentiation factor 1)
- dhhc-10 (Palmitoyltransferase)
- die-1 (C2H2-type domain-containing protein)
- dsl-1 (Delta-like protein dsl-1)
- egl-27 (Egg-laying defective protein 27;GATA-type domain-containing protein)
- egl-5 (Homeobox protein egl-5)
- elt-1 (GATA-type domain-containing protein;Transcription factor elt-1)
- elt-6 (Transcription factor elt-6)
- eor-1 (C2H2-type domain-containing protein;Zinc finger protein)
- F21D5.9 (C2H2-type domain-containing protein)
- fkh-4 (Forkhead box protein fkh-4)
- gadr-1 (pseudo)
- ges-1 (Gut esterase 1)
- glp-1 (glp-1/Notch intracellular domain)
- lin-26 (Transcription factor lin-26)
- lin-39 (Homeobox protein lin-39)
- lsy-27 (Zinc finger protein lsy-27)
- mab-5 (Homeobox protein mab-5)
- madf-10 (MADF domain-containing protein)
- mnm-2 (Zinc finger protein mnm-2)
- moe-3 (CCCH-type zinc finger protein moe-3)
- myrf-2 (Myelin regulatory factor homolog 2, N-terminal)
- nfyb-1 (Nuclear transcription factor Y subunit nfyb-1)
- nhr-171 (Nuclear receptor domain-containing protein)
- nhr-23 (Nuclear hormone receptor family member nhr-23)
- nhr-25 (Nuclear hormone receptor family member nhr-25)
- nhr-49 (NR LBD domain-containing protein;Nuclear hormone receptor family member nhr-49)
- nhr-68 (NR LBD domain-containing protein;Nuclear hormone receptor family member nhr-68)
- nhr-69 (Nuclear hormone receptor family member nhr-69)
- pal-1 (Homeobox protein pal-1)
- pgp-3 (Multidrug resistance protein pgp-3)
- pha-4 (Defective pharyngeal development protein 4)
- R144.3 (C2H2-type domain-containing protein)
- rad-54.L2 (Helicase ARIP4;Helicase ATP-binding domain-containing protein)
- rbm-26 (C3H1-type domain-containing protein;RRM domain-containing protein)
- saeg-2 (Suppressor of activated egl-4 protein 2)
- sdz-28 (BTB domain-containing protein)
- sup-37 (C2H2-type domain-containing protein)
- swsn-7 (ARID domain-containing protein;SWI/SNF chromatin remodeling complex subunit swsn-7)
- tbx-8 (T-box transcription factor tbx-8)
- tps-2 (Alpha,alpha-trehalose-phosphate synthase;Trehalose-6-phosphate phosphatase C-terminal domain-containing protein)
- ttx-3 (LIM/homeobox protein ttx-3)
- unc-130 (Forkhead box protein unc-130)
- zip-8 (bZIP transcription factor 8)
